Cell type: pericyte cell of bladder, urinary bladder
Species: Homo sapiens
Database: Human Reference Atlas ASCT+B tables
Located in: urinary bladder vasculature
Organ: urinary bladder

Gene markers (3):
- ACTA2 (actin alpha 2, smooth muscle)
- AVPR1A (arginine vasopressin receptor 1A)
- CD36 (CD36 molecule (CD36 blood group))
